# serine-type peptidase activity

Organism: Xenopus laevis
Source: Gene Ontology annotations
Aspect: molecular function
Evidence codes: IEA electronic annotation

Catalysis of the hydrolysis of peptide bonds in a polypeptide chain by a catalytic mechanism that involves a catalytic triad consisting of a serine nucleophile that is activated by a proton relay involving an acidic residue (e.g. aspartate or glutamate) and a basic residue (usually histidine).

Genes annotated directly: enables, IEA (35):
apeh.L, dpepe.L, dpp10.L, dpp10.S, dpp4.S, dpp6.L, dpp8.S, dpp9.L, fap.L, furin.L, furin.S, immp1l.L, immp1l.S, immp2l.L, mbtps1.L, pcsk1.S, pcsk2.L, pcsk2.S, pcsk4.L, pcsk5.L, pcsk5.S, pcsk6.L, pcsk6.S, pcsk7.L, pcsk7.S,
pcsk9.L, pcsk9.S, prep.L, prep.S, prepl.L, prss12.L, rbp3.L, tpp1.L, tpp2.L, tpp2.S

Further genes annotated to more specific terms (117):
- c1r.L (complement C1r L homeolog)
- c1s.L (complement C1s L homeolog)
- c2.L (complement C2 L homeolog)
- cela1.2.L (chymotrypsin like elastase 1, gene 2 L homeolog)
- cela1.4.L (chymotrypsin like elastase 1, gene 4 L homeolog)
- cela1.5.L (chymotrypsin like elastase 1, gene 5 L homeolog)
- cela1.L (chymotrypsin like elastase 1, gene 1 L homeolog)
- cela1.S (chymotrypsin like elastase 1, gene 1 S homeolog)
- cela2al.L (elastase 2A L homeolog)
- cela3a.S (chymotrypsin like elastase family member 3A S homeolog)
- cela3b.L (chymotrypsin like elastase 3B L homeolog)
- cfb.L (complement factor B L homeolog)
- cfb.S (complement factor B S homeolog)
- cfd.L (complement factor D L homeolog)
- cfi.L (complement factor I L homeolog)
- cfi.S (complement factor I S homeolog)
- clpp.L (caseinolytic mitochondrial matrix peptidase proteolytic subunit L homeolog)
- clpp.S (caseinolytic mitochondrial matrix peptidase proteolytic subunit S homeolog)
- corin.L (corin, serine peptidase L homeolog)
- corin.S (corin, serine peptidase S homeolog)
- cpvl.L (carboxypeptidase, vitellogenic-like L homeolog)
- ctrb1.L (chymotrypsinogen B1 L homeolog)
- ctrb2.L (chymotrypsinogen B2 L homeolog)
- ctrc.L (chymotrypsin C L homeolog)
- ctrl.L (chymotrypsin-like L homeolog)
- ctsa.L (cathepsin A L homeolog)
- eml5.L (echinoderm microtubule associated protein like 5 L homeolog)
- f10.L (coagulation factor 10 L homeolog)
- f12.L (coagulation factor 12 (Hageman factor) L homeolog)
- f2.L (coagulation factor II, thrombin L homeolog)
- f2.S (coagulation factor II, thrombin S homeolog)
- f7.S (coagulation factor 7 (serum prothrombin conversion accelerator) S homeolog)
- f9.L (coagulation factor 9 L homeolog)
- f9.S (coagulation factor 9 S homeolog)
- gzma.L (granzyme A L homeolog)
- gzma.S (granzyme A S homeolog)
- gzmak.L (granzyme AK L homeolog)
- gzmh.S (granzyme H S homeolog)
- habp2.L (hyaluronan binding protein 2 L homeolog)
- hgf.S (hepatocyte growth factor S homeolog)
- hgfac.L (HGF activator L homeolog)
- hgfac.S (HGF activator S homeolog)
- htra1.L (htra serine peptidase 1 L homeolog)
- htra1.S (htra serine peptidase 1 S homeolog)
- htra2.S (htra serine peptidase 2 S homeolog)
- htra3.L (htra serine peptidase 3 L homeolog)
- htra3.S (htra serine peptidase 3 S homeolog)
- htra4.L (htra serine peptidase 4 L homeolog)
- klk1.L (kallikrein 1 L homeolog)
- klkb1.L (kallikrein B1 L homeolog)
- lonp1.L (lon peptidase 1, mitochondrial L homeolog)
- lonp2.L (lon peptidase 2, peroxisomal L homeolog)
- masp1.S (MBL associated serine protease 1 S homeolog)
- masp2.S (MBL associated serine protease 2 S homeolog)
- MGC130869.L (Putative ortholog of complement C1r subcomponent precursor (EC 3.4.21.41) (Complement component 1, r subcomponent), 1 of 1 L homeolog)
- mst1.L (macrophage stimulating 1 L homeolog)
- mst1.S (macrophage stimulating 1 S homeolog)
- ovch1.L (ovochymase 1 L homeolog)
- ovch2.S (ovochymase 2 S homeolog)
- parl.L (presenilin associated, rhomboid-like L homeolog)
- plat.L (plasminogen activator, tissue L homeolog)
- prcp.L (prolylcarboxypeptidase L homeolog)
- prcp.S (prolylcarboxypeptidase S homeolog)
- proc.S (protein C, inactivator of coagulation factors Va and VIIIa S homeolog)
- proz.L (protein Z, vitamin K-dependent plasma glycoprotein L homeolog)
- prss1.2.S (protease, serine, 1 (trypsin 1), gene 2 S homeolog)
- prss1.L (serine protease 1 L homeolog)
- prss16.L (serine protease 16 L homeolog)
- prss16.S (serine protease 16 S homeolog)
- prss2.L (serine protease 2 L homeolog)
- prss23.S (serine protease 23 S homeolog)
- prss3.S (serine protease 3 S homeolog)
- prss35.L (serine protease 35 L homeolog)
- prss35.S (serine protease 35 S homeolog)
- prss57l.L (serine protease 57 like L homeolog)
- prss8.S (serine protease 8 S homeolog)
- prss8l.4.S (serine protease 27-like gene 4 S homeolog)
- prss8l.5.S (serine protease 27-like gene 5)
- prtn3.L (proteinase 3 L homeolog)
- prtn3.S (proteinase 3 S homeolog)
- rhbdd1.L (rhomboid domain containing 1 L homeolog)
- rhbdd2.L (rhomboid domain containing 2 L homeolog)
- rhbdd2.S (rhomboid domain containing 2 S homeolog)
- rhbdd3.L (rhomboid domain containing 3 L homeolog)
- rhbdf1.S (rhomboid 5 homolog 1 S homeolog)
- rhbdf2.L (rhomboid 5 homolog 2 L homeolog)
- rhbdf2.S (rhomboid 5 homolog 2 S homeolog)
- rhbdl1.L (rhomboid, veinlet-like 1 L homeolog)
- rhbdl1.S (rhomboid, veinlet-like 1 S homeolog)
- rhbdl2.L (rhomboid, veinlet-like 2 L homeolog)
- scpep1.L (serine carboxypeptidase 1 L homeolog)
- sec11a.L (SEC11 homolog A, signal peptidase complex subunit L homeolog)
- sec11a.S (SEC11 homolog A, signal peptidase complex subunit S homeolog)
- sec11c.L (SEC11 homolog C, signal peptidase complex subunit L homeolog)
- sec11c.S (SEC11 homolog C, signal peptidase complex subunit S homeolog)
- st14.L (suppression of tumorigenicity 14 L homeolog)
- st14.S (suppression of tumorigenicity 14 S homeolog)
- tmprss12.L (transmembrane serine protease 12 L homeolog)
- tmprss13.L (transmembrane serine protease 13 L homeolog)
- tmprss13.S (transmembrane serine protease 13 S homeolog)
- tmprss15.L (transmembrane serine protease 15 L homeolog)
- tmprss2.3.L (transmembrane serine protease 2 L homeolog)
- tmprss2.L (transmembrane serine protease 2 gene 1 L homeolog)
- tmprss2.S (transmembrane serine protease 2 gene 1 S homeolog)
- tmprss3.L (transmembrane serine protease 3 L homeolog)
- tmprss4.L (transmembrane serine protease 4 L homeolog)
- tmprss4.S (transmembrane serine protease 4 S homeolog)
- tmprss5.L (transmembrane serine protease 5 L homeolog)
- tmprss9.L (transmembrane serine protease 9 L homeolog)
- tmprss9.S (transmembrane serine protease 9 S homeolog)
- tpsg1.S (tryptase gamma 1 S homeolog)
- tysnd1.L (trypsin like peroxisomal matrix peptidase 1 L homeolog)
- XB5892359.L (provisional ortholog of acrosin L homeolog)
- XB5962685.L (provisional ortholog of granzyme A L homeolog)
- XB987369.L (provisional ortholog of serine protease 12 L homeolog)
- xepsin.L (epidermis specific serine protease L homeolog)
- xepsin.S (epidermis specific serine protease S homeolog)

Identifier: GO:0008236
Parent terms: is a peptidase activity; is a serine hydrolase activity
Child terms with annotated genes: serine-type endopeptidase activity (138); serine-type exopeptidase activity (9)
